Organism: Homo sapiens
Source: ChEA3 tissue library, hematopoietic
Content: genes co-expressed with the factor in samples of this tissue

Co-expressed genes (300):
LYVE1 ADGRL4 ADGRF5 NR2F2 CCL14 PLPP3 NRP2 SHC2 FZD4 SMTN REEP1 TSPAN11 PRICKLE2 RPS10P28 RBM17P3 ACKR5 NODAL ZNF875 RBM17P2 PARP6 SEMA3A ETF1P1 GPR107 TAS2R10 IL33
RPL21P5 DNASE1L3 RP11-477G18.2 C7 BTNL3 FABP4 CYP51A1P3 C12orf42 LONRF3 GPIHBP1 GIMAP6 CCL15-CCL14 ABLIM3 CDK10 AOC3 AGFG2 RPL7P46 ABCA6 NLGN2 RP11-640N20.8 TEX14 NHSL3 NPR1 NID1 KALRN
NR5A2 RP11-392C20.1 FZD1 PDE2A DUSP15 APOC3 LIMCH1 TEK RP11-66B24.3 PSG7 DLC1 NHS BTNL9 HECW2 MIPEPP1 EFNA1 IQCB2P MUS81 CYTH2 KDR IRAK4 ANGPTL2 EFNB2 NUP160 RHOU
ACR STAB2 ACTN1 ROBO4 COQ10BP2 PSG1 WSB1 PCDHAC2 LAMB1 PDE8A LMBRD2 UBP1 C2CD2 CLDN5 MTND1P32 AFAP1L2 CEACAM1 OIT3 SLC18B1 CPE ADRA1B TM4SF18 GALNT15 MATCAP2 FCN3
TACR1 GRAPL EPSTI1 CCDC152 FHIP1B RAMP2 TCIM WSCD2 DNAI2 RP11-101E5.7 LDB2 CYYR1 PSMG4 PALMD TNS2 FCN2 RASIP1 MAPK8IP1 PDK4 RP11-299L17.1 ARHGAP26 CTSL MADCAM1 DENND2D SASH1
COL7A1 PZP2P RELN FBXL7 FJX1 RP11-290L7.3 FMNL2 IGF2 LTB4R KIAA1217 PRRX2 DPYSL3 CDH20 ATAD2B EPAS1 FBXO25 PCDH12 VCAM1 ALB ANO5 LA16C-60G3.7 AMBP COL6A3 HTRA1 GTF2IP1
TERT DIP2C ADGRF5P2 AFP SHC1 PCOLCE RCN3 TUT1 RP4-673D20.6 CIDEC KMT2E SLC26A10P ATOH8 ANKRD20A5P CDH5 CD300LG ACACB RP11-24B13.2 ENG LAMC1 MT2A NAPB BAG5 RP11-100G15.7 NIBAN2
ARSJ QSOX1 DAB2 FOXC2 SRPX VASN FLT4 COL16A1 LOXL1 SHANK3 ARHGEF15 HYAL2 FABP1 GNG12 AC255361.1 STX1A PYGB TGM2 HEATR3 MAF GATA4 NOTCH4 MMRN2 DUSP8P5 GLP1R
COL6A1 KLHL17 STC2 C22orf42 PSPC1P1 TRNP1 FAM167B SORBS1 SIX2 INPP5E PLSCR4 EIF5 AC011513.3 FKBP10 AC094019.4 DUSP6 SYBU EMILIN1 FYRD1 IQCJ-SCHIP1 A2M PPP1R8P1 COL6A2 IRX2-DT COL4A2
PAPPA PCBP4 ITGB5 ECM1 PAMR1 MXRA8 RP4-738P11.4 FN1 GLIS1 DKK3 TMEM59L WLS TSPAN12 NOTCH2P1 KASH5 HSPG2 MMP2 LRRC32 CFAP206 MEDAG COL4A1 RPL7P18 IGFBP6 USP13 NHERF2
DCN TMEM100 CHPF MMP14 FIBIN TPM2 MRGPRF S100A16 CDKL1 ITGA3 MRC1 MAGEC2 SERPINE1 SUN1 PLCG1 TEAD4 P3H2 MYH10 CD163L1 RPS6KA2 SYDE1 CXADR MMP16 CAVIN3 SCARF2
EFEMP2 SLC1A1 BMP2 PDGFRB RP11-709A23.2 SERINC2 SPEG HAS1 IL1R1 PHF11 KPRP MRC2 EXOC5 ADAMTS7 STC1 TGFBR2 MTND4P14 PLPP1 PC TMEM255B ZACN GS1-44D20.1 AMOTL2 TPST1 PRR4

Transcription factor: NR2F1 (nuclear receptor subfamily 2 group F member 1)
